Gene list: actin binding (GO:0003779)
Species: Caenorhabditis elegans
Database: WormEnrichr library GO Molecular Function GeneRIF
Set type: genes linked to the term through PubMed papers that mention both

Genes (67):
abl-1, act-1, aipl-1, ani-1, aqp-8, arx-7, asd-2, atn-1, cas-1, cas-2, ccm-3, cdc-42, ced-10, chdp-1, cpna-1, crml-1, cyk-4, daf-6, dapk-1, eff-1, erm-1, fln-1, fos-1, gck-1, gdi-1,
gon-1, grp-1, hlh-2, hmp-1, hmp-2, hmr-1, hsf-1, ina-1, let-23, let-502, lin-39, lit-1, mab-5, mig-10, mig-13, mig-2, msi-1, nurf-1, par-5, pat-10, pat-2, pdr-1, rab-11.1, rbr-2, rhgf-2,
rin-1, rpm-1, rsf-1, sax-3, sem-5, sid-3, sli-1, sup-12, tcc-1, unc-33, unc-40, unc-6, unc-73, unc-87, vab-10, wsp-1, wve-1
